Organism: Homo sapiens
Source: CellMarker 2.0
Tissue: Skin
Condition: Melanoma

Marker genes (2):
- PDCD1 (programmed cell death 1): reported as PD-1; experiment (PMID 33402737)
- TNFRSF9 (TNF receptor superfamily member 9): reported as CD137; experiment (PMID 33402737)

Cell type: CD8 tumour-infiltrating lymphocyte, Skin, Melanoma
Papers: The mutational load and a T-cell inflamed tumour phenotype identify ovarian cancer patients rendering tumour-reactive T cells from PD-1 + tumour-infiltrating lymphocytes. British journal of cancer 2021 (PMID 33402737)
